Organism: Rattus norvegicus
Source: Rat Genome Database, Mammalian Phenotype annotations

Genes whose perturbation gives this phenotype (1):
- Themis (thymocyte selection associated): PMID:22275874

Phenotype: increased interleukin-10 secretion
increase in the production or release of a cytokine produced by a variety of cell types, including T-cells, monocytes, dendritic cells and epithelial cells that exerts a variety of effects on immunoregulation and inflammation
Identifier: MP:0008660
Synonyms: increased CSIF-10 secretion; increased cytokine synthesis inhibitory factor secretion; increased IL-10 secretion; increased IL10 secretion
Parent terms: is a abnormal interleukin-10 secretion
